Organism: Homo sapiens
Source: Harmonizome dataset HPO Gene-Disease Associations
Set type: phenotype
Association: gene-phenotype associations by mapping disease genes to disease phenotypes
Measurement: association by data aggregation

Genes (1480):
A2ML1, ABAT, ABCA1, ABCA12, ABCA4, ABCA5, ABCB6, ABCC6, ABCC8, ABCC9, ABCD3, ABCD4, ABHD5, ACADS, ACAN, ACE, ACOX1, ACP5, ACSL4, ACTA1, ACTB, ACTG1, ACTG2, ACTN1, ACVR1,
ACVRL1, ACY1, ADA, ADA2, ADAM17, ADAMTS10, ADAMTS18, ADAMTS2, ADAMTSL2, ADAR, ADCY5, ADGRV1, ADK, ADNP, ADSL, AFF2, AGA, AGL, AGPAT2, AGRN, AGT, AGTR1, AHCY, AHDC1, AHI1,
AICDA, AIMP1, AIP, AIRE, AKT1, AKT3, ALDH18A1, ALDH3A2, ALDOA, ALG1, ALG11, ALG13, ALG3, ALMS1, ALOX12B, ALOXE3, ALPL, ALS2, ALX1, ALX3, ALX4, AMACR, AMELX, AMELY, AMER1,
AMMECR1, ANK1, ANKH, ANKRD11, ANKRD55, ANO3, ANO5, ANOS1, ANTXR1, ANTXR2, AP1S1, AP1S2, AP3B1, AP4B1, AP4E1, AP4M1, AP4S1, APC, APCDD1, APOB, APOE, APTX, AR, ARHGAP31, ARID1A,
ARID1B, ARL13B, ARL2BP, ARL6, ARMC5, ARNT2, ARSB, ARSL, ARVCF, ARX, ASAH1, ASCL1, ASNS, ASPH, ASPM, ASXL1, ATIC, ATM, ATOH7, ATP10A, ATP13A2, ATP1A3, ATP2A2, ATP2C1, ATP6V0A2,
ATP7A, ATP7B, ATPAF2, ATR, ATRIP, ATRX, ATXN3, AVP, AXIN2, B3GALNT2, B3GALT6, B3GAT3, B3GLCT, B3GNT1, B4GALT7, B9D1, B9D2, BAG3, BANF1, BAZ1B, BBIP1, BBS1, BBS10, BBS12, BBS2,
BBS4, BBS5, BBS7, BBS9, BCAP31, BCOR, BCR, BCS1L, BDNF, BEST1, BIN1, BLM, BLNK, BMP1, BMP2, BMP4, BMPER, BMS1, BPNT2, BRAF, BRCA2, BRIP1, BRWD3, BSCL2, BUB1,
BUB1B, BUB3, C12orf57, C1R, C2CD3, C4A, CA2, CA4, CAMKMT, CAMTA1, CANT1, CAPN3, CARD14, CARD9, CASK, CAT, CAV1, CBL, CBS, CC2D1A, CC2D2A, CCBE1, CCDC22, CCDC8, CCN2,
CCND2, CCNQ, CCR6, CD19, CD247, CD40LG, CD79A, CD79B, CD96, CDC6, CDH1, CDH23, CDH3, CDHR1, CDK5RAP2, CDKL5, CDKN1C, CDON, CDT1, CEP135, CEP152, CEP290, CEP41, CEP57, CERKL,
CERS3, CFAP298, CFAP418, CFI, CFL2, CHD7, CHKB, CHL1, CHN1, CHRM3, CHRNA1, CHRNA7, CHRNB1, CHRND, CHRNE, CHRNG, CHST14, CHST3, CHSY1, CHUK, CIB2, CIITA, CILK1, CITED2, CLCF1,
CLCN7, CLDN1, CLEC7A, CLIP2, CLP1, CLRN1, CNGA1, CNGB1, CNNM4, CNTN1, CNTN4, COG1, COG4, COG6, COL10A1, COL11A1, COL11A2, COL17A1, COL18A1, COL1A1, COL1A2, COL27A1, COL2A1, COL3A1, COL4A1,
COL5A1, COL5A2, COL6A1, COL6A2, COL6A3, COL7A1, COL9A1, COL9A2, COL9A3, COLEC11, COMT, COX4I2, COX7B, CP, CPAP, CPLANE1, CPT2, CRB1, CRBN, CREBBP, CRH, CRKL, CRLF1, CRPPA, CRTAP,
CRX, CRYAA, CSPP1, CTC1, CTCF, CTDP1, CTLA4, CTNNB1, CTNND2, CTNS, CTSA, CTSC, CTSD, CTSK, CUL4B, CUL7, CXCR4, CYBA, CYBB, CYFIP1, CYP1B1, CYP24A1, CYP27A1, CYP27B1, CYP2R1,
CYP4F22, D2HGDH, DBH, DCAF17, DCHS1, DCLRE1C, DCTN1, DDB2, DDC, DDHD2, DDR2, DDX11, DDX59, DEAF1, DES, DHCR24, DHCR7, DHDDS, DHODH, DIS3L2, DKC1, DLAT, DLG3, DLL3, DLX3,
DMPK, DNA2, DNAAF1, DNAAF11, DNAAF19, DNAAF2, DNAAF3, DNAAF5, DNAI1, DNAI2, DNAL1, DNM1L, DNM2, DNMT3A, DNMT3B, DOCK6, DOCK7, DOK7, DOLK, DPM1, DPM2, DPP6, DPYD, DPYS, DRC2,
DSC3, DSE, DSG4, DSP, DSPP, DST, DUOX2, DUOXA2, DUSP6, DUX4, DYM, DYNC1H1, DYNC2H1, DYNC2I1, DYNC2I2, DYRK1A, EARS2, EBP, ECE1, ECEL1, ECM1, EDA, EDA2R, EDAR, EDARADD,
EDN1, EDN3, EDNRB, EFEMP2, EFNB1, EFTUD2, EHMT1, EIF2AK3, EIF4A3, ELANE, ELN, ELOVL4, ELP1, EMG1, ENAM, ENG, EP300, EPG5, EPHX1, EPHX2, EPOR, EPS8L3, ERCC1, ERCC2, ERCC3,
ERCC4, ERCC5, ERCC6, ERCC8, ERF, ERLIN2, ESCO2, ETFA, ETFB, ETFDH, EVC, EVC2, EWSR1, EXT1, EXT2, EYA1, EYS, EZH2, F10, F13A1, F2, F5, F7, FAM111A, FAM161A,
FAM20A, FAM20C, FANCA, FANCB, FANCC, FANCD2, FANCE, FANCF, FANCG, FANCI, FANCL, FANCM, FAS, FAT4, FBLN5, FBN1, FBN2, FBXL4, FBXO31, FERMT1, FERMT3, FEZF1, FGA, FGB, FGD1,
FGF10, FGF17, FGF20, FGF23, FGF3, FGF5, FGF8, FGF9, FGFR1, FGFR2, FGFR3, FGG, FH, FIG4, FKBP10, FKBP14, FKRP, FKTN, FLCN, FLII, FLNA, FLNB, FLRT3, FMR1, FNBP4,
FOS, FOXC1, FOXC2, FOXE1, FOXE3, FOXG1, FOXL2, FOXP2, FRAS1, FREM1, FREM2, FRG1, FSCN2, FTL, FTO, FTSJ1, FUCA1, FUZ, G6PC1, G6PC3, GAA, GABRD, GALNS, GALNT3, GAN,
GATA1, GATA2, GATA4, GATA5, GATA6, GBA1, GCDH, GCK, GCM2, GDF1, GDF2, GDF3, GDF5, GDF6, GDNF, GFI1B, GFPT1, GGCX, GH1, GHR, GJA1, GJA5, GJB2, GJB6, GJC2,
GK, GLA, GLB1, GLE1, GLI2, GLI3, GLUL, GMPPB, GNAI3, GNAQ, GNAS, GNE, GNPAT, GNPTAB, GNPTG, GNRH1, GNS, GORAB, GP1BA, GP1BB, GP6, GP9, GPC3, GPC4, GPC6,
GRHL3, GRIA3, GRIP1, GSC, GTF2H5, GTF2I, GTF2IRD1, GUCA1B, GUSB, H19, HBA1, HBA2, HBB, HCCS, HDAC4, HDAC6, HDAC8, HDAC9, HERC2, HES7, HESX1, HEXB, HGD, HGSNAT, HHAT,
HIBCH, HIC1, HIRA, HLA-B, HLA-DPB1, HLA-DQB1, HLA-DRB1, HLCS, HMGA2, HMGB3, HMX1, HNF1B, HOXA2, HOXB1, HOXD13, HPGD, HPS1, HPS6, HPSE2, HR, HRAS, HS6ST1, HSD17B4, HSPG2, HYAL1,
HYDIN, HYLS1, IBA57, ICOS, IDH3B, IDS, IDUA, IFIH1, IFITM5, IFT122, IFT172, IFT27, IFT43, IFT80, IGBP1, IGF1R, IGF2, IGHM, IGLL1, IKBKG, IL10, IL11RA, IL12RB2, IL17F, IL17RA,
IL17RD, IL1RAPL1, IL1RN, IL21R, IL23R, IL2RA, IL2RB, IL2RG, IL36RN, IL7R, IMPDH1, IMPG2, INPP5E, INPPL1, INS, INSR, IRF5, IRF6, IRX5, ITCH, ITGA2B, ITGA6, ITGA8, ITGB2, ITGB3,
ITGB4, ITK, IYD, JAG1, JAK2, JAK3, JUP, KANSL1, KAT6B, KCNAB2, KCNE5, KCNJ1, KCNJ11, KCNJ2, KCNJ8, KCNK9, KCNQ1OT1, KCTD1, KDM5C, KDM6A, KIF11, KIF22, KIF7, KIFBP, KISS1,
KISS1R, KIT, KIZ, KL, KLHL41, KLHL7, KLK4, KLLN, KMT2A, KMT2D, KPTN, KRAS, KRT14, KRT16, KRT17, KRT4, KRT5, KRT6A, KRT6B, KRT71, KRT74, KRT81, KRT83, KRT85, KRT86,
L1CAM, LAMA3, LAMB3, LAMC2, LAMTOR2, LARGE1, LARP7, LBR, LDLR, LEMD3, LETM1, LFNG, LHX3, LHX4, LIFR, LIG4, LIMK1, LINS1, LIPH, LIPN, LMBR1, LMBRD1, LMNA, LMX1B, LPAR6,
LPL, LRAT, LRBA, LRP2, LRP4, LRP5, LRPPRC, LRRC8A, LRRK2, LTBP2, LTBP3, LTBP4, LYST, LZTFL1, MAFB, MAGEL2, MAK, MAMLD1, MAN1B1, MAN2B1, MANBA, MAP2K1, MAP2K2, MAPK1, MAPT,
MASP1, MATR3, MBD5, MBTPS2, MCFD2, MCOLN1, MCPH1, MECP2, MED12, MEF2C, MEFV, MEGF10, MEGF8, MEIS2, MEN1, MEOX1, MERTK, MESP2, METTL23, MFN2, MFRP, MGAT2, MGME1, MGP, MID1,
MID2, MIPOL1, MITF, MKKS, MKS1, MLH1, MLPH, MMACHC, MMP1, MMP13, MMP14, MMP2, MMP20, MOCS1, MOCS2, MOGS, MPC1, MPL, MPLKIP, MPST, MRPS16, MSH2, MSH6, MSX1, MSX2,
MT-CO1, MT-CO2, MT-CO3, MT-ND1, MT-ND4, MT-ND5, MT-ND6, MT-TF, MT-TH, MT-TL1, MT-TQ, MT-TS1, MT-TS2, MT-TW, MTM1, MTMR2, MTRFR, MUSK, MVK, MYBPC1, MYCN, MYD88, MYH3, MYH7, MYH8,
MYH9, MYO7A, NAA10, NAGA, NAGLU, NALCN, NBAS, NBEAL2, NBN, NCF1, NCF2, NCF4, NDE1, NDN, NDP, NEB, NECTIN1, NECTIN4, NEK1, NEK2, NELFA, NEU1, NEXMIF, NF1, NF2,
NFIX, NFKBIA, NHEJ1, NHP2, NHS, NIN, NIPAL4, NIPBL, NKX2-1, NKX2-5, NLRP1, NLRP12, NLRP3, NME8, NOD2, NOG, NOP10, NOP56, NOTCH2, NOTCH3, NPHP1, NPHP3, NPR2, NR2E3, NRAS,
NRL, NRXN1, NSD1, NSD2, NSDHL, NSMF, NSUN2, NTRK1, OBSL1, OCA2, OCLN, OCRL, ODAD1, ODAD2, ODAPH, OFD1, OGDH, OPHN1, OPTN, ORAI1, ORC1, ORC4, ORC6, OTX2, P2RY12,
P3H1, PABPN1, PAFAH1B1, PAK3, PALB2, PANK2, PARK7, PAX1, PAX2, PAX3, PAX6, PAX8, PAX9, PCARE, PCDH15, PCNT, PCYT1A, PDE11A, PDE4D, PDE6A, PDE6B, PDE6D, PDE6G, PDE8B, PDGFRB,
PDHA1, PDHX, PDZD7, PEPD, PEX1, PEX10, PEX11B, PEX12, PEX13, PEX14, PEX16, PEX19, PEX2, PEX26, PEX3, PEX5, PEX6, PEX7, PGAP3, PGM1, PGM3, PHEX, PHF6, PHF8, PHGDH,
PHOX2B, PHYH, PIEZO2, PIGA, PIGL, PIGN, PIGO, PIGT, PIGV, PIK3CA, PIK3R1, PIK3R2, PITX2, PKHD1, PKP1, PLA2G6, PLAU, PLCB4, PLCD1, PLCG2, PLEC, PLG, PLOD1, PLOD2, PLOD3,
PMM2, PNKD, PNP, PNPLA1, POC1A, POF1B, POLD1, POLE, POLG, POLG2, POLH, POLR1C, POLR1D, POLR3A, POLR3B, POMGNT1, POMGNT2, POMK, POMT1, POMT2, POR, PORCN, POU1F1, PPARG, PPIB,
PPM1B, PPP1R3A, PPP2R2B, PQBP1, PRCD, PRDM16, PRDM5, PREPL, PRKAR1A, PRKCG, PRNP, PROK2, PROKR2, PROM1, PROP1, PRPF3, PRPF31, PRPF4, PRPF6, PRPF8, PRPH2, PRPS1, PRRT2, PRRX1, PRTN3,
PSAT1, PSMB8, PTCH1, PTCH2, PTDSS1, PTEN, PTF1A, PTH1R, PTHLH, PTPN11, PTPN14, PTPN2, PTPN22, PTPRF, PUF60, PUS1, PXDN, PYCR1, QARS, RAB18, RAB23, RAB39B, RAB3GAP1, RAB3GAP2, RAB40AL,
RAD21, RAD51C, RAF1, RAG1, RAG2, RAI1, RAPSN, RARB, RARS2, RASGRP2, RAX, RB1, RBBP8, RBM10, RBM28, RBM8A, RBP3, RBPJ, RDH12, RECQL4, RELN, REN, RET, RFC2, RFX5,
RFXANK, RFXAP, RGR, RHBDF2, RHO, RIN2, RIPK4, RIT1, RLBP1, RMND1, RMRP, RNASEH2A, RNASEH2B, RNASEH2C, RNASET2, RNF135, RNF168, RNU4ATAC, ROGDI, ROM1, ROR2, RP1, RP2, RP9, RPE65,
RPGR, RPGRIP1, RPGRIP1L, RPL11, RPL15, RPL21, RPL26, RPL35A, RPL5, RPS10, RPS17, RPS19, RPS24, RPS26, RPS29, RPS6KA3, RPS7, RSPH1, RSPH4A, RSPH9, RTEL1, RUNX1, RUNX2, RXYLT1, RYR1,
SACK1H, SAG, SALL1, SALL4, SAMD9, SAMHD1, SAT1, SATB2, SBDS, SC5D, SCARB2, SCARF2, SCN4A, SCN9A, SCNN1A, SCNN1B, SCNN1G, SCP2, SDCCAG8, SDHB, SDHC, SDHD, SEC23A, SELENON, SEMA3A,
SEMA3E, SEMA4A, SEMA5A, SEPTIN9, SERPINH1, SETBP1, SETD5, SF3B4, SGSH, SH2B1, SH2D1A, SH3BP2, SH3PXD2B, SH3TC2, SHANK3, SHH, SHOC2, SHOX, SIM1, SIX1, SIX3, SIX5, SIX6, SKI, SKIC2,
SKIC3, SLC12A6, SLC16A2, SLC17A5, SLC20A2, SLC24A4, SLC25A19, SLC25A4, SLC26A2, SLC26A4, SLC29A3, SLC2A10, SLC34A3, SLC35A2, SLC35C1, SLC35D1, SLC37A4, SLC38A8, SLC39A13, SLC39A4, SLC3A1, SLC46A1, SLC52A2, SLC52A3, SLC5A5,
SLC6A19, SLC6A8, SLC7A14, SLC9A6, SLCO2A1, SLCO5A1, SLURP1, SLX4, SMAD3, SMAD4, SMARCA2, SMARCA4, SMARCAL1, SMARCB1, SMARCE1, SMC1A, SMC3, SMCHD1, SMN1, SMOC1, SMOC2, SMS, SNAI2, SNAP29, SNIP1,
SNRNP200, SNRPE, SNRPN, SNX10, SNX3, SOBP, SOS1, SOST, SOX10, SOX11, SOX18, SOX2, SOX3, SOX9, SP7, SPAG1, SPART, SPATA7, SPECC1L, SPEG, SPINK5, SPINT2, SPRED1, SPRY4, SPTBN2,
SRCAP, SRD5A3, SSTR5, ST14, STAC3, STAMBP, STAT1, STAT3, STAT4, STIM1, STK11, STRA6, STRADA, STS, SUCLA2, SUFU, SULF1, SUMF1, SUMO1, SUOX, SYNJ1, SZT2, TAC3, TACR3, TAFAZZIN,
TAP1, TAP2, TAPBP, TAT, TBC1D20, TBC1D24, TBC1D7, TBCE, TBL2, TBX1, TBX15, TBX2, TBX21, TBX22, TBX3, TBX4, TBX6, TBXAS1, TCF12, TCF3, TCF4, TCIRG1, TCN2, TCOF1, TCTN1,
TCTN2, TCTN3, TECPR2, TEK, TENM3, TERC, TERT, TET2, TFAP2A, TFAP2B, TG, TGFA, TGFB1, TGFB2, TGFB3, TGFBR1, TGFBR2, TGIF1, TGM1, TGM6, TH, THOC6, THRA, THRB, TINF2,
TK2, TLR4, TMCO1, TMEM138, TMEM165, TMEM216, TMEM231, TMEM237, TMEM67, TMEM70, TNFRSF11A, TNFRSF11B, TNFRSF13B, TNFRSF13C, TNFRSF1A, TNFSF11, TNNI2, TNNT3, TNXB, TOPORS, TOR1A, TP53, TP63, TPM2, TPM3,
TPO, TRAF3IP2, TRAF6, TRAPPC9, TREX1, TRHR, TRIM32, TRIM37, TRIP11, TRMT10A, TRPS1, TRPV3, TRPV4, TSC1, TSC2, TSHB, TSHR, TSPYL1, TTC8, TTI2, TTN, TTPA, TUB, TUBB, TUBB2B,
TUBB3, TUBB4A, TUBGCP6, TULP1, TWIST1, TWIST2, TYK2, UBA1, UBB, UBE2A, UBE3A, UBE3B, UBR1, UFD1, UMPS, UNC119, UNG, UPF3B, UQCC2, UROS, USB1, USH1C, USH1G, USH2A, USP9X,
VANGL1, VARS2, VAX1, VCP, VDR, VIPAS39, VPS13A, VPS13B, VPS33B, VSX1, VSX2, VTI1A, VWF, WAS, WASHC5, WDPCP, WDR11, WDR19, WDR35, WDR62, WDR72, WDR81, WHRN, WIPF1, WNK1,
WNT10A, WNT3, WNT5A, WNT7A, WRAP53, WRN, WT1, XPA, XPC, XYLT1, YAP1, YARS2, YWHAE, ZBTB16, ZBTB18, ZBTB20, ZBTB24, ZC4H2, ZDHHC15, ZDHHC9, ZEB2, ZFPM2, ZIC2, ZMPSTE24, ZMYND10,
ZNF335, ZNF423, ZNF469, ZNF513, ZSWIM6

Gene set: abnormality of the face
An abnormality of the face. (Human Phenotype Ontology, HP_0000271)
Link: http://compbio.charite.de/hpoweb/showterm?id=HP:0000271
